Gene list: phospholipid homeostasis
Species: Homo sapiens
Database: Harmonizome dataset GO Biological Process Annotations 2023
Description: Any process involved in the maintenance of an internal steady state of phospholipid within an organism or cell. (Gene Ontology, GO_0055091)
Link: http://amigo.geneontology.org/amigo/term/GO_0055091
Set type: biological process
Association: gene-biological process associations from curated gene annotations
Measurement: association by literature curation

Genes (13):
- ABCA1 (ATP binding cassette subfamily A member 1)
- ABCB11 (ATP binding cassette subfamily B member 11)
- ABCG1 (ATP binding cassette subfamily G member 1)
- ANGPTL3 (angiopoietin like 3)
- APOA1 (apolipoprotein A1)
- CETP (cholesteryl ester transfer protein)
- FABP3 (fatty acid binding protein 3)
- HNF4A (hepatocyte nuclear factor 4 alpha)
- LIPG (lipase G, endothelial type)
- RCAN3 (regulator of calcineurin 3)
- SLC25A46 (solute carrier family 25 member 46)
- TLCD1 (TLC domain containing 1)
- TLCD2 (TLC domain containing 2)
